Organism: Mus musculus
Source: TFLink, small- and large-scale evidence (part 5 of 5)

Targets, continued:
Smox, Smpd1, Smpd2, Smpd3, Smpd4, Smpdl3a, Smpdl3b, Sms, Smtn, Smu1, Smurf1, Smurf2, Smyd1, Smyd2, Smyd3, Smyd4, Smyd5, Snai1, Snai2, Snai3, Snap23, Snap29, Snap47, Snap91, Snapc1,
Snapc2, Snapc3, Snapc4, Snapc5, Snapin, Sncb, Snd1, Sned1, Snf8, Snhg11, Snhg16, Snip1, Snn, Snorc, Snph, Snrk, Snrnp200, Snrnp25, Snrnp27, Snrnp35, Snrnp40, Snrnp48, Snrnp70, Snrpa, Snrpa1,
Snrpb, Snrpb2, Snrpc, Snrpd1, Snrpd2, Snrpd3, Snrpe, Snrpf, Snrpg, Snrpn, Snta1, Sntb1, Sntb2, Snu13, Snupn, Snurf, Snw1, Snx1, Snx10, Snx11, Snx12, Snx13, Snx14, Snx15, Snx16,
Snx17, Snx18, Snx19, Snx2, Snx20, Snx21, Snx22, Snx24, Snx25, Snx27, Snx29, Snx3, Snx30, Snx32, Snx33, Snx4, Snx5, Snx6, Snx7, Snx8, Snx9, Soat1, Soat2, Sobp, Socs1,
Socs2, Socs3, Socs4, Socs5, Socs6, Socs7, Sod1, Sod2, Son, Sorbs1, Sorbs2, Sorbs3, Sorcs1, Sorcs2, Sord, Sorl1, Sort1, Sos1, Sos2, Sowahb, Sowahc, Sox11, Sox12, Sox13, Sox18,
Sox30, Sox4, Sox5, Sox6, Sox7, Sox9, Sp1, Sp100, Sp110, Sp2, Sp3, Sp4, Sp6, Sp7, Spa17, Spaca6, Spaca7, Spaca7b, Spaca9, Spag1, Spag16, Spag4, Spag5, Spag6, Spag7,
Spag8, Spag9, Sparc, Sparcl1, Spart, Spast, Spata1, Spata13, Spata16, Spata17, Spata18, Spata19, Spata2, Spata20, Spata24, Spata2l, Spata3, Spata31d1a, Spata31e2, Spata32, Spata33, Spata4, Spata46, Spata6, Spata6l,
Spata7, Spatc1, Spatc1l, Spats1, Spats2, Spc24, Spc25, Spcs1, Spcs2, Spcs3, Spdef, Spdl1, Spdya, Spdye4a, Spdye4b, Specc1, Specc1l, Spef1, Spef1l, Spef2, Speg, Spem2, Spesp1, Spg11, Spg21,
Spg7, Sphk1, Sphk2, Sphkap, Spi1, Spic, Spice1, Spidr, Spin1, Spin2c, Spin4, Spindoc, Spink10, Spink13, Spint2, Spint5, Spire1, Spire2, Spmap2, Spmap2l, Spmip11, Spmip2, Spmip7, Spmip8, Spns1,
Spns2, Spns3, Spocd1, Spock3, Spon2, Spop, Spopl, Spout1, Spp1, Spp2, Sppl2a, Sppl2b, Sppl3, Spr, Spred1, Spred2, Spred3, Spring1, Sprr1a, Sprtn, Spry1, Spry2, Spry4, Spryd3, Spryd4,
Spryd7, Spsb1, Spsb2, Spsb3, Spsb4, Sptan1, Sptb, Sptbn1, Sptbn4, Sptlc1, Sptlc2, Sptssa, Sptssb, Spty2d1, Spx, Sqle, Sqor, Sqstm1, Sra1, Srbd1, Src, Srcap, Srcin1, Srd5a1, Srd5a3,
Srebf1, Srebf2, Srek1, Srek1ip1, Srf, Srfbp1, Srgap1, Srgap2, Srgap3, Srgn, Sri, Srl, Srm, Srp14, Srp19, Srp68, Srp72, Srp9, Srpk1, Srpk2, Srpra, Srprb, Srr, Srrd, Srrm1,
Srrm2, Srrm3, Srrm4, Srrt, Srsf1, Srsf10, Srsf11, Srsf2, Srsf3, Srsf4, Srsf5, Srsf6, Srsf7, Srsf9, Srxn1, Ss18, Ss18l1, Ss18l2, Ssb, Ssbp1, Ssbp2, Ssbp3, Ssbp4, Ssc4d, Ssc5d,
Ssh1, Ssh2, Ssh3, Ssmem1, Ssna1, Sspn, Ssr1, Ssr2, Ssr3, Ssr4, Ssrp1, Sst, Sstr2, Ssu2, Ssu72, Ssx2ip, St13, St14, St3gal2, St3gal3, St3gal4, St3gal5, St3gal6, St6gal1, St6gal2,
St6galnac2, St6galnac4, St6galnac6, St7, St7l, St8sia3, St8sia4, St8sia6, Stab1, Stab2, Stag1, Stag2, Stag3, Stam, Stam2, Stambp, Stambpl1, Stap2, Star, Stard10, Stard13, Stard3, Stard3nl, Stard4, Stard5,
Stard6, Stard7, Stard8, Stard9, Stat3, Stat5a, Stat5b, Stat6, Stau1, Stau2, Stbd1, Stc2, Steap1, Steap2, Steap3, Steap4, Stil, Stim1, Stim2, Stimate, Stip1, Stk10, Stk11, Stk11ip, Stk16,
Stk17b, Stk24, Stk25, Stk3, Stk31, Stk32a, Stk32b, Stk32c, Stk33, Stk35, Stk36, Stk38, Stk38l, Stk39, Stk4, Stk40, Stkld1, Stmn1, Stmn2, Stmnd1, Stn1, Stom, Stoml1, Stoml2, Stoml3,
Ston1, Ston2, Stox1, Stox2, Stpg1, Stpg2, Stpg4, Stra6, Stra6l, Stra8, Strada, Stradb, Strap, Strbp, Strc, Strip1, Strip2, Strn3, Strn4, Stt3a, Stt3b, Stub1, Stum, Stx11, Stx12,
Stx16, Stx17, Stx18, Stx1a, Stx2, Stx3, Stx4a, Stx5a, Stx6, Stx7, Stx8, Stxbp1, Stxbp2, Stxbp3, Stxbp4, Stxbp5, Stxbp5l, Stxbp6, Styk1, Styx, Styxl1, Sub1, Sucla2, Suclg1, Sucnr1,
Suco, Suds3, Sufu, Sugct, Sugp1, Sugp2, Sugt1, Sulf1, Sulf2, Sult1a1, Sult1b1, Sult1c2, Sult1d1, Sult2a3, Sult2a8, Sult2b1, Sult4a1, Sult5a1, Sult6b1, Sumf1, Sumf2, Sumo1, Sumo2, Sumo3, Sun1,
Sun2, Suox, Supt16, Supt20, Supt3, Supt4a, Supt5, Supt6, Supt7l, Supv3l1, Surf1, Surf2, Surf4, Surf6, Susd1, Susd3, Susd5, Susd6, Suv39h1, Suv39h2, Suz12, Sv2a, Sv2c, Svbp, Svil,
Svip, Svop, Svopl, Swap70, Swi5, Swsap1, Swt1, Syap1, Sybu, Syce1l, Syce2, Syce3, Sycp2l, Sycp3, Syde1, Syde2, Syf2, Syk, Sympk, Syn1, Syn2, Syn3, Syncrip, Syndig1l, Syne1,
Syne2, Syne3, Syne4, Syngap1, Syngr1, Syngr2, Syngr4, Synj1, Synj2, Synj2bp, Synm, Synpo, Synpo2, Synpo2l, Synpr, Synrg, Sypl1, Sypl2, Sys1, Syt11, Syt12, Syt13, Syt14, Syt16, Syt2,
Syt3, Syt4, Syt7, Syt9, Syvn1, Szrd1, Szt2, T, Tab1, Tab2, Tab3, Tac2, Tacc1, Tacc2, Tacc3, Taco1, Tacr1, Tacr3, Tada1, Tada2a, Tada2b, Tada3, Taf1, Taf10, Taf11,
Taf12, Taf13, Taf15, Taf1a, Taf1b, Taf1c, Taf1d, Taf3, Taf4, Taf4b, Taf5, Taf5l, Taf6, Taf6l, Taf7, Taf8, Taf9, Tafa2, Tafa5, Tagap, Tagap1, Tagln, Tagln2, Tal1, Taldo1,
Tamalin, Tamm41, Tanc1, Tanc2, Tango2, Tango6, Tank, Taok1, Taok2, Taok3, Tap1, Tap2, Tapbp, Tapbpl, Tapt1, Tarbp1, Tarbp2, Tardbp, Tarm1, Tars1, Tars2, Tars3, Tas1r1, Tas1r2, Tas2r143,
Tas2r40, Tasl2, Tasor, Tasor2, Tasp1, Tat, Tatdn1, Tatdn2, Tatdn3, Tax1bp1, Tax1bp3, Taz, Tbata, Tbc1d1, Tbc1d10a, Tbc1d10b, Tbc1d10c, Tbc1d12, Tbc1d13, Tbc1d14, Tbc1d15, Tbc1d16, Tbc1d17, Tbc1d19, Tbc1d2,
Tbc1d20, Tbc1d22a, Tbc1d22b, Tbc1d23, Tbc1d24, Tbc1d25, Tbc1d2b, Tbc1d31, Tbc1d32, Tbc1d4, Tbc1d5, Tbc1d7, Tbc1d8, Tbc1d8b, Tbc1d9, Tbc1d9b, Tbca, Tbcb, Tbcc, Tbccd1, Tbcd, Tbce, Tbcel, Tbck, Tbk1,
Tbkbp1, Tbl1x, Tbl1xr1, Tbl2, Tbl3, Tbp, Tbpl1, Tbpl2, Tbr1, Tbrg1, Tbrg4, Tbx15, Tbx18, Tbx19, Tbx2, Tbx20, Tbx21, Tbx3, Tbx4, Tbx5, Tbx6, Tbxas1, Tc2n, Tcaf1, Tcaf2,
Tcaim, Tcam1, Tcea1, Tcea2, Tcea3, Tceal1, Tceal5, Tceal8, Tceal9, Tceanc, Tceanc2, Tcerg1, Tcf12, Tcf19, Tcf20, Tcf25, Tcf3, Tcf4, Tcf7l2, Tchh, Tchp, Tcim, Tcirg1, Tcl1, Tcl1b1,
Tcl1b2, Tcl1b3, Tcn2, Tcof1, Tcp1, Tcp11, Tcp11l1, Tcp11l2, Tcstv6a, Tcta, Tcte2, Tctn1, Tctn3, Tdg, Tdh, Tdp1, Tdp2, Tdrd12, Tdrd3, Tdrd5, Tdrd7, Tdrkh, Tdrp, Tead3, Tec,
Tecpr1, Tecpr2, Tecr, Tectb, Tedc1, Tedc2, Teddm2, Tef, Tefm, Tekt1, Tekt3, Telo2, Ten1, Tenm2, Tenm3, Tenm4, Tent2, Tent4a, Tent4b, Tent5a, Tent5b, Tent5c, Tent5d, Tep1, Tepsin,
Terb1, Terb2, Terf1, Terf2, Terf2ip, Tert, Tes, Tesk1, Tesk2, Tesmin, Tespa1, Tet1, Tet2, Tet3, Tex10, Tex12, Tex14, Tex15, Tex2, Tex22, Tex26, Tex261, Tex264, Tex29, Tex30,
Tex35, Tex44, Tex55, Tex9, Tfam, Tfap2b, Tfap2c, Tfap4, Tfb1m, Tfb2m, Tfcp2, Tfcp2l1, Tfdp1, Tfdp2, Tfe3, Tfeb, Tfec, Tfg, Tfip11, Tfpi, Tfpi2, Tfpt, Tfr2, Tfrc, Tg,
Tgds, Tgfa, Tgfb1, Tgfb1i1, Tgfb2, Tgfb3, Tgfbi, Tgfbr1, Tgfbr2, Tgfbr3, Tgfbrap1, Tgif1, Tgif2, Tgm1, Tgm2, Tgm3, Tgm5, Tgm6, Tgoln1, Tgs1, Tgtp1, Tgtp2, Th, Tha1, Thada,
Thap1, Thap11, Thap12, Thap2, Thap3, Thap4, Thap7, Thbd, Thbs2, Thbs3, Them4, Them5, Them6, Them7, Themis2, Thg1l, Thnsl1, Thnsl2, Thoc1, Thoc2, Thoc2l, Thoc3, Thoc6, Thoc7, Thop1,
Thpo, Thra, Thrap3, Thrb, Thrsp, Thsd1, Thsd4, Thsd7a, Thsd7b, Thtpa, Thumpd1, Thumpd2, Thumpd3, Thyn1, Tia1, Tial1, Tiam1, Tiam2, Ticam1, Ticam2, Ticrr, Tie1, Tifa, Tifab, Tigar,
Tigd2, Tigd3, Tigd5, Tigit, Timcc, Timd2, Timeless, Timm10, Timm10b, Timm13, Timm17a, Timm17b, Timm21, Timm22, Timm23, Timm29, Timm44, Timm50, Timm8a1, Timm8a2, Timm8b, Timm9, Timmdc1, Timp1, Timp2,
Timp3, Tinagl1, Tinf2, Tiparp, Tipin, Tiprl, Tirap, Tjap1, Tjp1, Tjp2, Tjp3, Tk1, Tk2, Tkfc, Tkt, Tlcd1, Tlcd2, Tlcd3a, Tlcd3b, Tlcd4, Tlcd5, Tle1, Tle2, Tle3, Tle4,
Tle5, Tle6, Tlk1, Tlk2, Tll1, Tll2, Tln1, Tln2, Tlnrd1, Tlr1, Tlr11, Tlr13, Tlr2, Tlr3, Tlr4, Tlr5, Tlr6, Tlx3, Tm2d1, Tm2d2, Tm2d3, Tm4sf1, Tm4sf4, Tm4sf5, Tm6sf1,
Tm6sf2, Tm7sf2, Tm7sf3, Tm9sf1, Tm9sf2, Tm9sf3, Tm9sf4, Tma16, Tma7, Tmbim1, Tmbim4, Tmbim6, Tmc1, Tmc3, Tmc6, Tmc7, Tmc8, Tmcc1, Tmcc2, Tmcc3, Tmco1, Tmco4, Tmco6, Tmed1, Tmed10,
Tmed2, Tmed3, Tmed4, Tmed5, Tmed7, Tmed8, Tmed9, Tmeff2, Tmem100, Tmem101, Tmem102, Tmem106a, Tmem106b, Tmem106c, Tmem107, Tmem108, Tmem109, Tmem11, Tmem115, Tmem116, Tmem119, Tmem120a, Tmem120b, Tmem121b, Tmem123,
Tmem125, Tmem126a, Tmem126b, Tmem127, Tmem128, Tmem129, Tmem131, Tmem131l, Tmem132a, Tmem132b, Tmem132c, Tmem132d, Tmem132e, Tmem135, Tmem138, Tmem139, Tmem140, Tmem141, Tmem143, Tmem144, Tmem147, Tmem14a, Tmem14c, Tmem150a, Tmem151a,
Tmem151b, Tmem154, Tmem156, Tmem158, Tmem160, Tmem161a, Tmem161b, Tmem163, Tmem164, Tmem165, Tmem167, Tmem167b, Tmem168, Tmem169, Tmem17, Tmem170, Tmem170b, Tmem171, Tmem175, Tmem176a, Tmem176b, Tmem177, Tmem179b, Tmem18, Tmem181a,
Tmem182, Tmem183a, Tmem184a, Tmem184b, Tmem184c, Tmem185a, Tmem185b, Tmem186, Tmem19, Tmem191, Tmem192, Tmem196, Tmem198, Tmem198b, Tmem200a, Tmem200b, Tmem201, Tmem202, Tmem203, Tmem204, Tmem205, Tmem208, Tmem209, Tmem210, Tmem212,
Tmem214, Tmem216, Tmem217, Tmem218, Tmem219, Tmem220, Tmem221, Tmem222, Tmem223, Tmem229b, Tmem230, Tmem231, Tmem234, Tmem235, Tmem237, Tmem238, Tmem240, Tmem242, Tmem243, Tmem245, Tmem247, Tmem248, Tmem25, Tmem252, Tmem253,
Tmem256, Tmem258, Tmem259, Tmem260, Tmem263, Tmem266, Tmem267, Tmem268, Tmem270, Tmem271rt, Tmem273, Tmem278, Tmem33, Tmem35b, Tmem37, Tmem38a, Tmem38b, Tmem39a, Tmem39b, Tmem41a, Tmem41b, Tmem42, Tmem43, Tmem44, Tmem45a,
Tmem47, Tmem50a, Tmem50b, Tmem51, Tmem53, Tmem54, Tmem59, Tmem60, Tmem62, Tmem63a, Tmem63b, Tmem63c, Tmem64, Tmem65, Tmem67, Tmem68, Tmem69, Tmem70, Tmem71, Tmem74, Tmem79, Tmem80, Tmem81, Tmem82, Tmem86a,
Tmem86b, Tmem87a, Tmem87b, Tmem88, Tmem8b, Tmem9, Tmem91, Tmem94, Tmem97, Tmem98, Tmem9b, Tmf1, Tmie, Tmigd1, Tmigd3, Tmod1, Tmod2, Tmod3, Tmpo, Tmppe, Tmprss12, Tmprss13, Tmprss3, Tmprss4, Tmprss5,
Tmprss6, Tmprss7, Tmsb10, Tmsb15b1, Tmsb15l, Tmsb4x, Tmt1a, Tmt1a2, Tmt1b, Tmtc2, Tmtc3, Tmtc4, Tmub1, Tmub2, Tmx1, Tmx2, Tmx3, Tmx4, Tnc, Tnf, Tnfaip1, Tnfaip2, Tnfaip3, Tnfaip6, Tnfaip8,
Tnfaip8l1, Tnfaip8l2, Tnfaip8l3, Tnfrsf10b, Tnfrsf11a, Tnfrsf11b, Tnfrsf12a, Tnfrsf13b, Tnfrsf14, Tnfrsf18, Tnfrsf1a, Tnfrsf1b, Tnfrsf21, Tnfrsf22, Tnfrsf23, Tnfrsf26, Tnfrsf8, Tnfrsf9, Tnfsf10, Tnfsf11, Tnfsf12, Tnfsf13, Tnfsf13b, Tnfsf14, Tnfsf18,
Tnfsf8, Tnfsf9, Tnfsfm13, Tnik, Tnip1, Tnip2, Tnip3, Tnk1, Tnk2, Tnks, Tnks2, Tnn, Tnni1, Tnni2, Tnni3, Tnnt1, Tnnt3, Tnpo1, Tnpo2, Tnpo3, Tnrc18, Tnrc6a, Tnrc6b, Tnrc6c, Tns1,
Tns2, Tns3, Tns4, Tob1, Tob2, Toe1, Togaram1, Togaram2, Tollip, Tom1, Tom1l1, Tom1l2, Tomm20, Tomm22, Tomm34, Tomm40, Tomm40l, Tomm5, Tomm6, Tomm7, Tomm70a, Tomt, Top1, Top1mt, Top2a,
Top2b, Top3a, Top3b, Top6bl, Topaz1, Topbp1, Topors, Tor1a, Tor1aip1, Tor1aip2, Tor1b, Tor2a, Tor3a, Tor4a, Tox, Tox2, Tox4, Tpbg, Tpcn1, Tpcn2, Tpd52, Tpd52l1, Tpd52l2, Tpgs1, Tpgs2,
Tph1, Tph2, Tpi1, Tpk1, Tpm1, Tpm2, Tpm3, Tpm4, Tpmt, Tpp1, Tpp2, Tppp, Tppp3, Tpr, Tpra1, Tprg1l, Tprkb, Tprn, Tpst1, Tpst2, Tpt1, Tpx2, Tra2a, Tra2b, Trabd,
Trabd2b, Trac, Tradd, Traf1, Traf2, Traf3, Traf3ip2, Traf3ip3, Traf4, Traf5, Traf6, Traf7, Trafd1, Traip, Traj27, Traj28, Traj38, Traj44, Traj47, Traj48, Traj50, Traj53, Traj59, Trak1, Trak2,
Tram1, Tram1l1, Tram2, Trank1, Trap1, Trappc1, Trappc10, Trappc11, Trappc12, Trappc13, Trappc14, Trappc2, Trappc2b, Trappc2l, Trappc3, Trappc3l, Trappc4, Trappc5, Trappc6a, Trappc6b, Trappc8, Trappc9, Trav1, Trav13-2, Trav13-5,
Trav13n-4, Trav14-3, Trav16, Trav4-4-dv10, Trav6-3, Trbj1-6, Trbj1-7, Trbv1, Trbv12-1, Trbv16, Trbv20, Trdmt1, Trdv2-2, Trdv5, Treh, Trem1, Trem2, Trem3, Treml4, Treml6, Trex1, Trf, Trgv7, Trh, Trhde,
Triap1, Trib1, Trib2, Trib3, Tril, Trim11, Trim12a, Trim12c, Trim13, Trim14, Trim15, Trim16, Trim17, Trim2, Trim21, Trim23, Trim24, Trim25, Trim26, Trim27, Trim28, Trim3, Trim30a, Trim30d, Trim32,
Trim34a, Trim34b, Trim35, Trim36, Trim37, Trim39, Trim41, Trim44, Trim45, Trim46, Trim47, Trim54, Trim56, Trim58, Trim59, Trim6, Trim62, Trim65, Trim66, Trim67, Trim68, Trim69, Trim7, Trim71, Trim8,
Trim80, Trim9, Trio, Triobp, Trip10, Trip11, Trip12, Trip13, Trip4, Trip6, Triqk, Trir, Trit1, Trmo, Trmt1, Trmt10a, Trmt10b, Trmt10c, Trmt11, Trmt112, Trmt13, Trmt1l, Trmt2a, Trmt2b, Trmt44,
Trmt5, Trmt6, Trmt61a, Trmt9b, Trmu, Trnau1ap, Trnp1, Trnt1, Troap, Trp53, Trp53bp1, Trp53bp2, Trp53i11, Trp53i13, Trp53inp1, Trp53inp2, Trp53rka, Trp53rkb, Trpc1, Trpc2, Trpc4, Trpc4ap, Trpc6, Trpc7, Trpm1,
Trpm2, Trpm3, Trpm4, Trpm5, Trpm6, Trpm7, Trpm8, Trps1, Trpt1, Trpv2, Trpv3, Trpv4, Trrap, Trub1, Trub2, Tsacc, Tsc1, Tsc2, Tsc22d1, Tsc22d2, Tsc22d3, Tsc22d4, Tsen15, Tsen2, Tsen34,
Tsen54, Tsfm, Tsg101, Tsga10, Tsga10ip, Tshr, Tshz1, Tshz2, Tshz3, Tsku, Tsn, Tsnax, Tsnaxip1, Tspan12, Tspan13, Tspan14, Tspan15, Tspan17, Tspan18, Tspan3, Tspan31, Tspan33, Tspan4, Tspan5, Tspan6,
Tspan8, Tspan9, Tspo, Tspoap1, Tspyl1, Tspyl2, Tspyl3, Tspyl4, Tspyl5, Tsr1, Tsr2, Tsr3, Tssc4, Tssk6, Tst, Tstd1, Tstd2, Tstd3, Ttbk1, Ttbk2, Ttc1, Ttc12, Ttc13, Ttc14, Ttc16,
Ttc17, Ttc19, Ttc21a, Ttc21b, Ttc23, Ttc23l, Ttc24, Ttc27, Ttc28, Ttc29, Ttc3, Ttc32, Ttc33, Ttc36, Ttc38, Ttc39a, Ttc39b, Ttc39c, Ttc39d, Ttc4, Ttc41, Ttc5, Ttc7, Ttc8, Ttc9b,
Ttc9c, Ttf1, Ttf2, Tti1, Tti2, Ttk, Ttl, Ttll1, Ttll10, Ttll11, Ttll12, Ttll13, Ttll3, Ttll4, Ttll5, Ttll6, Ttll7, Ttll8, Ttll9, Ttn, Ttpa, Ttpal, Ttr, Ttyh1, Ttyh2,
Ttyh3, Tuba1a, Tuba1b, Tuba1c, Tuba3a, Tuba4a, Tuba8, Tubb1, Tubb2a, Tubb2b, Tubb3, Tubb4a, Tubb4b, Tubb5, Tubb6, Tubd1, Tube1, Tubg1, Tubg2, Tubgcp2, Tubgcp3, Tubgcp4, Tubgcp5, Tubgcp6, Tufm,
Tuft1, Tulp1, Tulp2, Tulp3, Tulp4, Tunar, Tusc1, Tusc2, Tusc3, Tut1, Tut4, Tut7, Tvp23a, Tvp23b, Twf1, Twf2, Twist1, Twnk, Twsg1, Txk, Txlna, Txlnb, Txlng, Txn1, Txn2,
Txndc11, Txndc12, Txndc15, Txndc16, Txndc17, Txndc5, Txndc8, Txndc9, Txnip, Txnl1, Txnl4a, Txnl4b, Txnrd1, Txnrd2, Txnrd3, Tymp, Tyms, Tyro3, Tyrobp, Tysnd1, Tyw1, Tyw2, Tyw3, Tyw5, Tzmp1,
U2af1, U2af1l4, U2af2, U2surp, U90926, Uaca, Uap1, Uap1l1, Uba1, Uba2, Uba3, Uba5, Uba52, Uba6, Uba7, Ubac1, Ubac2, Ubald1, Ubald2, Ubap1, Ubap2, Ubap2l, Ubash3b, Ubb, Ubc,
Ube2a, Ube2b, Ube2c, Ube2d1, Ube2d2a, Ube2d3, Ube2e1, Ube2e2, Ube2e3, Ube2f, Ube2fb, Ube2g1, Ube2g2, Ube2h, Ube2i, Ube2j1, Ube2j2, Ube2k, Ube2l3, Ube2l6, Ube2m, Ube2n, Ube2o, Ube2q1, Ube2q2,
Ube2ql1, Ube2r2, Ube2s, Ube2t, Ube2u, Ube2v1, Ube2v2, Ube2w, Ube2z, Ube3a, Ube3b, Ube3c, Ube3d, Ube4a, Ube4b, Ubfd1, Ubiad1, Ubl3, Ubl4a, Ubl5, Ubl7, Ublcp1, Ubn1, Ubn2, Ubox5,
Ubp1, Ubqln1, Ubqln2, Ubqln4, Ubr1, Ubr2, Ubr3, Ubr4, Ubr5, Ubr7, Ubtd1, Ubtd2, Ubxn1, Ubxn10, Ubxn11, Ubxn2a, Ubxn2b, Ubxn4, Ubxn6, Ubxn7, Ubxn8, Uchl3, Uchl4, Uchl5, Uck1,
Uck2, Uckl1, Ucma, Ucn, Ucp1, Ucp2, Uevld, Ufc1, Ufd1, Ufl1, Ufm1, Ufsp1, Ufsp2, Ugcg, Ugdh, Uggt1, Uggt2, Ugp2, Ugt1a1, Ugt1a2, Ugt1a5, Ugt1a6a, Ugt1a6b, Ugt1a9, Ugt2a3,
Ugt2b1, Ugt2b34, Ugt2b35, Ugt2b36, Ugt2b37, Ugt2b5, Ugt3a1, Ugt3a2, Ugt8a, Uhmk1, Uhrf1, Uhrf2, Uimc1, Ulbp1, Ulk1, Ulk2, Ulk3, Ulk4, Umad1, Umps, Unc119, Unc119b, Unc13a, Unc13b, Unc13d,
Unc45a, Unc45b, Unc50, Unc5a, Unc5b, Unc5c, Unc5cl, Unc79, Unc80, Unc93b1, Uncx, Ung, Unk, Unkl, Uox, Upb1, Upf1, Upf2, Upf3a, Upf3b, Upk1b, Upk2, Upp1, Upp2, Uprt,
Uqcc1, Uqcc2, Uqcc3, Uqcc4, Uqcc5, Uqcc6, Uqcr10, Uqcr11, Uqcrb, Uqcrc1, Uqcrc2, Uqcrfs1, Uqcrh, Uqcrq, Urad, Urah, Urb1, Urb2, Urgcp, Uri1, Urm1, Uroc1, Urod, Uros, Usb1,
Use1, Usf1, Usf2, Usf3, Ush1c, Ush1g, Ushbp1, Uso1, Usp1, Usp10, Usp11, Usp12, Usp13, Usp14, Usp15, Usp16, Usp18, Usp19, Usp2, Usp20, Usp21, Usp22, Usp24, Usp25, Usp27x,
Usp28, Usp29, Usp3, Usp30, Usp31, Usp32, Usp33, Usp34, Usp35, Usp36, Usp37, Usp38, Usp39, Usp4, Usp40, Usp42, Usp43, Usp45, Usp46, Usp47, Usp48, Usp49, Usp5, Usp53, Usp54,
Usp6nl, Usp8, Usp9x, Uspl1, Ust, Utp11, Utp14a, Utp14b, Utp15, Utp18, Utp20, Utp23, Utp25, Utp3, Utp4, Utp6, Utrn, Uty, Uvrag, Uvssa, Uxs1, Uxt, Vac14, Vamp1, Vamp2,
Vamp3, Vamp4, Vamp5, Vamp8, Vangl1, Vangl2, Vapa, Vapb, Vars1, Vars2, Vash1, Vash2, Vasn, Vasp, Vat1, Vat1l, Vav1, Vav2, Vav3, Vax1, Vax2, Vbp1, Vcam1, Vcan, Vcf1,
Vcf2, Vcl, Vcp, Vcpip1, Vcpkmt, Vdac1, Vdac2, Vdac3, Vdr, Vegfa, Vegfb, Vegfc, Vegfd, Veph1, Vezf1, Vezt, Vgf, Vgll2, Vgll3, Vgll4, Vhl, Vil1, Vim, Vip, Vipas39,
Virma, Vkorc1, Vkorc1l1, Vldlr, Vma12, Vma21, Vma22, Vmac, Vmn1r4, Vmn2r3, Vmp1, Vnn3, Vopp1, Vpreb1a, Vpreb3, Vps11, Vps13a, Vps13b, Vps13c, Vps13d, Vps16, Vps18, Vps25, Vps26a, Vps26b,
Vps26c, Vps28, Vps29, Vps33a, Vps33b, Vps35, Vps35l, Vps36, Vps37a, Vps37b, Vps37c, Vps37d, Vps39, Vps41, Vps45, Vps4a, Vps4b, Vps50, Vps51, Vps52, Vps53, Vps54, Vps72, Vps8, Vps9d1,
Vrk1, Vrk2, Vrk3, Vsig10, Vsig10l2, Vsir, Vsx2, Vta1, Vti1a, Vti1b, Vtn, Vwa1, Vwa2, Vwa3a, Vwa3b, Vwa5a, Vwa5b1, Vwa7, Vwa8, Vwc2, Vwc2l, Vwde, Vwf, Wac, Wap,
Wapl, Wars1, Wars2, Was, Wasf1, Wasf2, Wasf3, Washc1, Washc2, Washc3, Washc4, Washc5, Wasl, Wbp1, Wbp11, Wbp1l, Wbp2, Wbp4, Wdcp, Wdfy1, Wdfy2, Wdfy3, Wdfy4, Wdhd1, Wdpcp,
Wdr1, Wdr11, Wdr12, Wdr13, Wdr17, Wdr18, Wdr19, Wdr24, Wdr25, Wdr26, Wdr27, Wdr3, Wdr31, Wdr33, Wdr35, Wdr36, Wdr37, Wdr38, Wdr4, Wdr41, Wdr43, Wdr44, Wdr45, Wdr45b, Wdr46,
Wdr47, Wdr48, Wdr5, Wdr53, Wdr54, Wdr55, Wdr59, Wdr5b, Wdr6, Wdr62, Wdr7, Wdr70, Wdr73, Wdr74, Wdr75, Wdr76, Wdr77, Wdr81, Wdr82, Wdr83, Wdr83os, Wdr86, Wdr89, Wdr90, Wdr91,
Wdr93, Wdsub1, Wdtc1, Wee1, Wfdc10, Wfdc11, Wfdc12, Wfdc17, Wfdc3, Wfdc5, Wfdc9, Wfikkn1, Wfikkn2, Wfs1, Whamm, Whr1, Whrn, Wif1, Wipf1, Wipf2, Wipf3, Wipi1, Wipi2, Wiz, Wls,
Wnk1, Wnk2, Wnk4, Wnt1, Wnt10a, Wnt10b, Wnt11, Wnt16, Wnt2, Wnt4, Wnt5a, Wnt5b, Wnt6, Wnt7a, Wnt9a, Wnt9b, Wrap53, Wrap73, Wrn, Wrnip1, Wsb1, Wsb2, Wscd2, Wtap, Wwc1,
Wwc2, Wwox, Wwp1, Wwp2, Wwtr1, Xab2, Xaf1, Xbp1, Xdh, Xiap, Xkr4, Xkr5, Xkr6, Xkr7, Xkr8, Xkr9, Xndc1, Xntrpc, Xpa, Xpc, Xpnpep1, Xpnpep2, Xpnpep3, Xpo1, Xpo4,
Xpo5, Xpo6, Xpo7, Xpot, Xpr1, Xrcc1, Xrcc2, Xrcc3, Xrcc4, Xrcc5, Xrcc6, Xrn1, Xrn2, Xrra1, Xtbd1, Xxylt1, Xylt1, Xylt2, Yae1d1, Yaf2, Yap1, Yars1, Yars2, Ybey, Ybx1,
Ybx2, Ybx3, Ydjc, Yeats2, Yeats4, Yes1, Yif1a, Yif1b, Yipf1, Yipf2, Yipf3, Yipf4, Yipf5, Yipf6, Yipf7, Yjefn3, Yju2, Yju2b, Ykt6, Ylpm1, Yme1l1, Yod1, Ypel1, Ypel2, Ypel3,
Ypel4, Ypel5, Yrdc, Ythdc1, Ythdf1, Ythdf2, Ythdf3, Ywhab, Ywhae, Ywhag, Ywhah, Ywhaq, Ywhaz, Yy1, Yy2, Zan, Zap70, Zar1, Zbed3, Zbed4, Zbed6, Zbp1, Zbtb1, Zbtb10, Zbtb11,
Zbtb12, Zbtb14, Zbtb16, Zbtb17, Zbtb18, Zbtb2, Zbtb20, Zbtb21, Zbtb22, Zbtb24, Zbtb25, Zbtb26, Zbtb3, Zbtb32, Zbtb33, Zbtb34, Zbtb35, Zbtb37, Zbtb38, Zbtb39, Zbtb4, Zbtb40, Zbtb41, Zbtb42, Zbtb43,
Zbtb44, Zbtb45, Zbtb46, Zbtb47, Zbtb48, Zbtb49, Zbtb5, Zbtb6, Zbtb7a, Zbtb7b, Zbtb7c, Zbtb8b, Zbtb8os, Zbtb9, Zc2hc1a, Zc2hc1c, Zc3h10, Zc3h11a, Zc3h12a, Zc3h12b, Zc3h12c, Zc3h12d, Zc3h13, Zc3h14, Zc3h15,
Zc3h18, Zc3h3, Zc3h4, Zc3h6, Zc3h7a, Zc3h8, Zc3hav1, Zc3hav1l, Zc3hc1, Zc4h2, Zcchc10, Zcchc14, Zcchc17, Zcchc2, Zcchc24, Zcchc3, Zcchc4, Zcchc7, Zcchc8, Zcchc9, Zcrb1, Zcwpw1, Zdhhc12, Zdhhc13, Zdhhc14,
Zdhhc16, Zdhhc17, Zdhhc18, Zdhhc19, Zdhhc2, Zdhhc20, Zdhhc21, Zdhhc23, Zdhhc24, Zdhhc3, Zdhhc4, Zdhhc5, Zdhhc6, Zdhhc7, Zdhhc8, Zdhhc9, Zeb1, Zeb2, Zer1, Zfand1, Zfand2a, Zfand2b, Zfand3, Zfand4, Zfand5,
Zfand6, Zfas1, Zfat, Zfc3h1, Zfhx2, Zfhx3, Zfhx4, Zfp1, Zfp1003, Zfp1004, Zfp1005, Zfp1006, Zfp1007, Zfp1008, Zfp101, Zfp105, Zfp106, Zfp109, Zfp11, Zfp110, Zfp111, Zfp112, Zfp113, Zfp114, Zfp119a,
Zfp119b, Zfp12, Zfp120, Zfp128, Zfp13, Zfp141, Zfp142, Zfp143, Zfp146, Zfp148, Zfp157, Zfp160, Zfp169, Zfp174, Zfp180, Zfp182, Zfp184, Zfp185, Zfp189, Zfp2, Zfp202, Zfp207, Zfp212, Zfp213, Zfp217,
Zfp219, Zfp229, Zfp235, Zfp236, Zfp239, Zfp24, Zfp248, Zfp251, Zfp26, Zfp260, Zfp263, Zfp266, Zfp267, Zfp27, Zfp273, Zfp275, Zfp276, Zfp277, Zfp28, Zfp280b, Zfp280c, Zfp280d, Zfp281, Zfp282, Zfp286,
Zfp287, Zfp292, Zfp3, Zfp30, Zfp300, Zfp316, Zfp318, Zfp319, Zfp322a, Zfp324, Zfp326, Zfp329, Zfp334, Zfp335, Zfp341, Zfp345, Zfp346, Zfp35, Zfp352, Zfp354a, Zfp354b, Zfp354c, Zfp358, Zfp36, Zfp362,
Zfp365, Zfp366, Zfp367, Zfp369, Zfp36l1, Zfp36l2, Zfp37, Zfp382, Zfp383, Zfp384, Zfp385a, Zfp385b, Zfp385c, Zfp386, Zfp39, Zfp395, Zfp397, Zfp398, Zfp40, Zfp407, Zfp408, Zfp41, Zfp410, Zfp414, Zfp418,
Zfp420, Zfp422, Zfp426, Zfp428, Zfp429, Zfp438, Zfp442, Zfp444, Zfp446, Zfp449, Zfp451, Zfp454, Zfp455, Zfp456, Zfp457, Zfp458, Zfp459, Zfp46, Zfp462, Zfp467, Zfp472, Zfp473, Zfp488, Zfp493, Zfp503,
Zfp507, Zfp51, Zfp511, Zfp512, Zfp512b, Zfp513, Zfp516, Zfp518a, Zfp518b, Zfp521, Zfp523, Zfp524, Zfp526, Zfp532, Zfp536, Zfp54, Zfp541, Zfp551, Zfp553, Zfp558, Zfp560, Zfp563, Zfp566, Zfp568, Zfp57,
Zfp574, Zfp575, Zfp579, Zfp58, Zfp580, Zfp583, Zfp592, Zfp593, Zfp595, Zfp597, Zfp598, Zfp599, Zfp60, Zfp605, Zfp606, Zfp607b, Zfp608, Zfp609, Zfp61, Zfp612, Zfp617, Zfp619, Zfp62, Zfp622, Zfp623,
Zfp628, Zfp629, Zfp637, Zfp638, Zfp639, Zfp64, Zfp644, Zfp646, Zfp648, Zfp65, Zfp652, Zfp653, Zfp655, Zfp658, Zfp661, Zfp663, Zfp664, Zfp667, Zfp668, Zfp672, Zfp677, Zfp68, Zfp687, Zfp688, Zfp689,
Zfp69, Zfp691, Zfp692, Zfp696, Zfp697, Zfp7, Zfp703, Zfp704, Zfp706, Zfp707, Zfp708, Zfp709, Zfp710, Zfp712, Zfp715, Zfp719, Zfp729a, Zfp729b, Zfp735, Zfp738, Zfp74, Zfp740, Zfp746, Zfp747, Zfp747l1,
Zfp748, Zfp750, Zfp758, Zfp759, Zfp760, Zfp763, Zfp764, Zfp764l1, Zfp768, Zfp770, Zfp771, Zfp772, Zfp773, Zfp777, Zfp784, Zfp786, Zfp787, Zfp788, Zfp790, Zfp791, Zfp799, Zfp800, Zfp804a, Zfp808, Zfp809,
Zfp81, Zfp810, Zfp811, Zfp819, Zfp82, Zfp820, Zfp821, Zfp825, Zfp827, Zfp830, Zfp839, Zfp84, Zfp846, Zfp85, Zfp850, Zfp865, Zfp866, Zfp867, Zfp868, Zfp87, Zfp871, Zfp872, Zfp874a, Zfp874b, Zfp879,
Zfp882, Zfp9, Zfp90, Zfp91, Zfp93, Zfp930, Zfp932, Zfp933, Zfp935, Zfp936, Zfp937, Zfp938, Zfp94, Zfp940, Zfp941, Zfp942, Zfp943, Zfp944, Zfp945, Zfp946, Zfp947, Zfp948, Zfp949, Zfp950, Zfp951,
Zfp952, Zfp953, Zfp954, Zfp956, Zfp957, Zfp958, Zfp959, Zfp960, Zfp961, Zfp963, Zfp970, Zfp971, Zfp972, Zfp974, Zfp975, Zfp976, Zfp983, Zfp984, Zfp988, Zfp994, Zfp995, Zfpl1, Zfpm1, Zfr, Zfr2,
Zfx, Zfyve1, Zfyve16, Zfyve19, Zfyve21, Zfyve26, Zfyve27, Zfyve28, Zfyve9, Zg16, Zgpat, Zgrf1, Zhx1, Zhx2, Zhx3, Zic1, Zic4, Zik1, Zim1, Zkscan1, Zkscan14, Zkscan16, Zkscan17, Zkscan2, Zkscan3,
Zkscan4, Zkscan5, Zkscan6, Zkscan8, Zmat1, Zmat2, Zmat3, Zmat4, Zmat5, Zmiz1, Zmiz2, Zmpste24, Zmym1, Zmym2, Zmym3, Zmym4, Zmym5, Zmym6, Zmynd10, Zmynd11, Zmynd12, Zmynd15, Zmynd19, Zmynd8, Znfx1,
Zng1, Znhit1, Znhit2, Znhit3, Znhit6, Znrd2, Znrf1, Znrf2, Znrf3, Zp1, Zp2, Zpbp, Zpbp2, Zpr1, Zranb1, Zranb2, Zranb3, Zrsr2, Zrsr2-ps1, Zscan10, Zscan12, Zscan2, Zscan20, Zscan21, Zscan22,
Zscan25, Zscan26, Zscan29, Zswim1, Zswim2, Zswim3, Zswim4, Zswim5, Zswim6, Zswim7, Zswim8, Zswim9, Zup1, Zw10, Zwilch, Zwint, Zxdc, Zyg11a, Zyg11b, Zyx, Zzef1, Zzz3

Transcription factor: Creb1 (cAMP responsive element binding protein 1)
